other organism cell membrane
Homo sapiens, Harmonizome dataset COMPARTMENTS Text-mining Protein Localization Evidence Scores

The cell membrane of a secondary organism with which the first organism is interacting. (Gene Ontology, GO_0044218)

Set type: cellular component
Association: protein-cellular component associations from automated text-mining of biomedical literature
Measurement: association by text-mining

Genes (87):
- PRF1 (perforin 1)
- ERVW-1 (endogenous retrovirus group W member 1, envelope)
- PLA2G1B (phospholipase A2 group IB)
- CD4 (CD4 molecule)
- CCR5 (C-C motif chemokine receptor 5)
- NRXN1 (neurexin 1)
- C7 (complement C7)
- PLA2G2A (phospholipase A2 group IIA)
- CPVL (carboxypeptidase vitellogenic like)
- GZMB (granzyme B)
- ADGRL3 (adhesion G protein-coupled receptor L3)
- ARL8B (ARF like GTPase 8B)
- ADGRL2 (adhesion G protein-coupled receptor L2)
- APLF (aprataxin and PNKP like factor)
- STX1A (syntaxin 1A)
- ADSL (adenylosuccinate lyase)
- ST6GAL2 (ST6 beta-galactoside alpha-2,6-sialyltransferase 2)
- PIGY (phosphatidylinositol glycan anchor biosynthesis class Y)
- OTP (orthopedia homeobox)
- ARSL (arylsulfatase L)
- C2 (complement C2)
- CD7 (CD7 molecule)
- ITGAM (integrin subunit alpha M)
- ARSD (arylsulfatase D)
- CD55 (CD55 molecule (Cromer blood group))
- PITPNA (phosphatidylinositol transfer protein alpha)
- DENND2B (DENN domain containing 2B)
- C9 (complement C9)
- GZMA (granzyme A)
- LTA4H (leukotriene A4 hydrolase)
- CYP4V2 (cytochrome P450 family 4 subfamily V member 2)
- SERPINH1 (serpin family H member 1)
- KIF5B (kinesin family member 5B)
- CHRNA4 (cholinergic receptor nicotinic alpha 4 subunit)
- ANTXR2 (ANTXR cell adhesion molecule 2)
- LGALS7 (galectin 7)
- ST8SIA2 (ST8 alpha-N-acetyl-neuraminide alpha-2,8-sialyltransferase 2)
- IL2 (interleukin 2)
- HRC (histidine rich calcium binding protein)
- ZNF79 (zinc finger protein 79)
- FASLG (Fas ligand)
- GLIS2 (GLIS family zinc finger 2)
- STX1B (syntaxin 1B)
- SHB (SH2 domain containing adaptor protein B)
- DEFB4A (defensin beta 4A)
- RAB25 (RAB25, member RAS oncogene family)
- SCTR (secretin receptor)
- CD22 (CD22 molecule)
- LATS1 (large tumor suppressor kinase 1)
- ATP5F1E (ATP synthase F1 subunit epsilon)
- ANTXR1 (ANTXR cell adhesion molecule 1)
- GH2 (growth hormone 2)
- SLC16A2 (solute carrier family 16 member 2)
- TDG (thymine DNA glycosylase)
- INA (internexin neuronal intermediate filament protein alpha)
- POU2F3 (POU class 2 homeobox 3)
- NECTIN2 (nectin cell adhesion molecule 2)
- CD46 (CD46 molecule)
- CFI (complement factor I)
- CD81 (CD81 molecule)
- ANPEP (alanyl aminopeptidase, membrane)
- ITGAL (integrin subunit alpha L)
- ST6GAL1 (ST6 beta-galactoside alpha-2,6-sialyltransferase 1)
- CFB (complement factor B)
- RBMS1 (RNA binding motif single stranded interacting protein 1)
- IFT122 (intraflagellar transport 122)
- FHL2 (four and a half LIM domains 2)
- HCN2 (hyperpolarization activated cyclic nucleotide gated potassium and sodium channel 2)
- RRAS (RAS related)
- STING1 (stimulator of interferon response cGAMP interactor 1)
- ARSB (arylsulfatase B)
- GNLY (granulysin)
- ST14 (ST14 transmembrane serine protease matriptase)
- HRH1 (histamine receptor H1)
- PTAFR (platelet activating factor receptor)
- SIL1 (SIL1 nucleotide exchange factor)
- BPI (bactericidal permeability increasing protein)
- F10 (coagulation factor X)
- TMPO (thymopoietin)
- SYN1 (synapsin I)
- BCHE (butyrylcholinesterase)
- ITGA2B (integrin subunit alpha 2b)
- CA4 (carbonic anhydrase 4)
- TXN (thioredoxin)
- IGHV3-30 (immunoglobulin heavy variable 3-30)
- NPHS1 (NPHS1 adhesion molecule, nephrin)
- F2 (coagulation factor II, thrombin)
